cellular response to radiation
Mus musculus, miEAA, miRPathDB GO Biological process mature

microRNAs (11):
mmu-miR-1191b-3p, mmu-miR-1224-5p, mmu-miR-130a-3p, mmu-miR-130b-3p, mmu-miR-1a-3p, mmu-miR-206-3p, mmu-miR-222-3p, mmu-miR-301a-3p, mmu-miR-3079-5p, mmu-miR-34b-3p, mmu-miR-7650-3p
